Therapeutic Target Database, clinical trial target

Drugs by highest clinical status
Phase 2: SER-100 (agonist); BTRX-246040 (antagonist); LY-2940094 (modulator); PMX-53 (inhibitor)
Phase 1: NOCICEPTIN (inhibitor)
Discontinued in Phase 2: JTC-801 (antagonist)
Discontinued in Phase 1: ND1251 (agonist)
Preclinical: ATI-17000 (antagonist)
Investigative: Cyclo-[Asp6,Lys10]N/OFQ(1-13)NH2 (inhibitor); CFGGFTGARKCARK (inhibitor); F-G-G-F-T-G-A-R-K-S-MeA-R-K-L-A-N-Q-CONH2 (inhibitor); Ada-RYYRIK-NH2 (inhibitor); IsoVa-RYYRIK-NH2 (inhibitor); FGGFTGCRKSCRK (inhibitor); FGGFTGARKSARKRKRK (inhibitor); F-G-G-F-T-G-A-R-K-S-MeA-R-K-L-A-N-Q-COOH (inhibitor); FGGFTGARKCARKC (inhibitor); Banyu Compound-24 (antagonist); 2,2-diMeBut-RYYRIK-NH2 (inhibitor); F-G-G-F-T-G-MeA-R-K-S-A-R-K-L-A-N-Q-CONH2 (inhibitor); 2-MePen-RYYRIK-NH2 (inhibitor); 1-(3,3-diphenylpropyl)-4-phenylpiperidin-4-ol (inhibitor); H-RYYRIK-NH2 (inhibitor); FGGFTGARKSARKRRNQ (inhibitor); F-G-G-F-T-G-A-R-K-S-Aib-R-K-L-A-N-Q-COOH (inhibitor); NOX 2149; FGGFTGARKSARKKRNQ (inhibitor); 4-(2-(aminomethyl)phenyl)-1-benzylpiperidin-4-ol (inhibitor); NOX 2137a/b; MeBut-RYYRIK-NH2 (inhibitor); Bz--RYYRIK-NH2 (inhibitor); FGGFTGARKSARKLLNQ (inhibitor); FGGFTGARKSARKRKNQ (inhibitor); FGGFTGARKSARKLVNQ (inhibitor); FGGFTGARKSARKLKNQ (inhibitor); 4-phenyl-1-(3-phenylpropyl)piperidin-4-ol (inhibitor); FGGFTGARKSARKLADE (inhibitor); FGGFTRKRKSARKLANQ (inhibitor); Bu-RYYRIK-NH2 (inhibitor); Cyclo[Cys7,Cys10]N/OFQ(1-13)NH2 (inhibitor); F-G-G-F-T-G-Aib-R-K-S-A-R-K-L-A-N-Q-CONH2 (inhibitor); 1-benzhydryl-4-(4-butylphenyl)piperidin-4-ol (inhibitor); FGGFTGARKSARKLFNQ (inhibitor); FGGFTGARKSARKWKNQ (inhibitor); FGGFTGARKRKRKLANQ (inhibitor); peptide III-BTD (antagonist); FGGFTCARKCARK (inhibitor); FGGFTGARKSARKWRNQ (inhibitor); Cyclo[DAsp7,Lys10]N/OFQ(1-13)NH2 (inhibitor); EtBut-RYYRIK-NH2 (inhibitor); F-G-G-F-T-G-A-R-K-S-A-R-K-L-Aib-N-Q-COOH (inhibitor); SB-612111 (antagonist); FGGFTGARKSARKLRNQ (inhibitor); FGGFTGARKSARKLWNQ (inhibitor); F-G-G-F-T-G-MeA-R-K-S-A-R-K-L-A-N-Q-COOH (inhibitor); CFGGFTCARKSARK (inhibitor); FGGFTGARKSARKAANQ (inhibitor); FGGFTGARKSARKYANQ (inhibitor); UFP-112 (agonist); FGGFTGARKSARKKWNQ (inhibitor); FGGFTGCRKSARKC (inhibitor); F-G-G-F-T-G-A-R-K-S-A-R-K-L-Aib-N-Q-CONH2 (inhibitor); F-G-G-F-T-G-Aib-R-K-S-A-R-K-L-A-N-Q-COOH (inhibitor); Va-RYYRIK-NH2 (inhibitor); F-G-G-F-T-G-A-R-K-S-A-R-K-L-MeA-N-Q-COOH (inhibitor); PF-454583 (antagonist); FGGFTGARKSARKRANQ (inhibitor); FGGFTGARKSARKFANQ (inhibitor)
Investigative: SR-14136 (binder); Piv-RYYRIK-NH2 (inhibitor); FGGFTGARKSARKWANQ (inhibitor); FGGFTGARKSARKLYNQ (inhibitor); F-G-G-F-T-G-A-R-K-S-Aib-R-K-L-A-N-Q-CONH2 (inhibitor); IsoBu-RYYRIK-NH2 (inhibitor); Pr-RYYRIK-NH2 (inhibitor); [Asp6,Lys10]N/OFQ(1-13)NH2 (inhibitor); F-G-G-F-T-G-A-R-K-S-A-R-K-L-MeA-N-Q-CONH2 (inhibitor); 4-phenyl-1-(1-phenylpropan-2-yl)piperidin-4-ol (inhibitor); UFP-101 (antagonist); FGGFTGARKSARKVANQ (inhibitor); SCH-221510 (agonist); FGGFTGARKSARKRWNQ (inhibitor); T-BuAc-RYYRIK-NH2 (inhibitor); For-RYYRIK-NH2 (inhibitor); 1-benzyl-4-phenylpiperidin-4-ol (inhibitor); Hex-RYYRIK-NH2 (inhibitor); [Nphe(1)]-nociceptin (1-13)-NH(2) (antagonist); FGGFTGARKSARKLARK (inhibitor); Cyclo[Cys6,Cys10]N/OFQ(1-13)NH2 (inhibitor); Ac-RYYRIK-NH2 (inhibitor); Syn-1020 (agonist); FGGFTGARKSARKL (inhibitor); F-G-G-F-T-G-Aib-R-K-S-Aib-R-K-L-A-N-Q-CONH2 (inhibitor); N/OFQ-(1-13)-NH2 (agonist); FGGFTGARKSARKKKNQ (inhibitor); BND-001 (antagonist); [D-Asp7,Lys10]N/OFQ(1-13)NH2 (inhibitor); FGGFTGARKSARKKANQ (inhibitor); Ac-RYYRIK-GGG-K-(NH2)-YRFB-GGGGG (inhibitor); Ac-RYYRIK-K-(NH2)-YRFB (inhibitor); FLUPERAMIDE (inhibitor); Ac-RYYRIK-GGG-K-(NH2)-YAFGYPS-GG (inhibitor); 1-benzhydryl-4-cyclopropylpiperidin-4-ol (inhibitor); Ac-RYYRIK-K-(NH2)-YAFGYPS (inhibitor); 1-benzhydryl-4-isopropylpiperidin-4-ol (inhibitor); 1-benzhydryl-4-tert-butylpiperidin-4-ol (inhibitor); 3-(1-benzylpiperidin-4-yl)-5-chloro-1H-indole (inhibitor); 4-phenyl-1-(1-phenylpropyl)piperidin-4-ol (inhibitor); 4-phenyl-1-(1-phenylethyl)piperidin-4-ol (inhibitor); 1-benzhydryl-4-(pyridin-2-yl)piperidin-4-ol (inhibitor); 1-benzhydryl-4-(4-propylphenyl)piperidin-4-ol (inhibitor); 1-benzhydryl-4-(benzyloxy)-4-phenylpiperidine (inhibitor); 1-benzhydryl-4-(4-ethylphenyl)piperidin-4-ol (inhibitor); 4-phenyl-1-(1-phenylbutyl)piperidin-4-ol (inhibitor); 1-(dio-tolylmethyl)-4-phenylpiperidin-4-ol (inhibitor); 1-benzhydryl-4-ethoxy-4-phenylpiperidine (inhibitor); 1-benzhydryl-4-butylpiperidin-4-ol (inhibitor); 4-phenyl-1-(1-phenylheptyl)piperidin-4-ol (inhibitor); 1-benzhydryl-4-(3-methoxyphenyl)piperidin-4-ol (inhibitor); 1-benzhydryl-4-phenylpiperidin-4-ol (inhibitor); 1-benzhydryl-4-p-tolylpiperidin-4-ol (inhibitor); 1-benzhydryl-4-(4-bromophenyl)piperidin-4-ol (inhibitor); 1-benzhydryl-4-hexylpiperidin-4-ol (inhibitor); 1-benzhydryl-4-(3-phenylpropyl)piperidin-4-ol (inhibitor); 1-benzhydryl-4-cyclohexylpiperidin-4-ol (inhibitor); 1-benzhydryl-4-o-tolylpiperidin-4-ol (inhibitor); 4-phenyl-1-(phenyl(o-tolyl)methyl)piperidin-4-ol (inhibitor); 1-benzhydryl-4-(3-fluorophenyl)piperidin-4-ol (inhibitor)
Investigative: 1-(1,2-diphenylethyl)-4-phenylpiperidin-4-ol (inhibitor); 1-benzhydryl-4-(thiophen-2-yl)piperidin-4-ol (inhibitor); 1-benzhydryl-4-(4-methoxyphenyl)piperidin-4-ol (inhibitor); 4-phenyl-1-(phenyl(m-tolyl)methyl)piperidin-4-ol (inhibitor); 1-benzhydryl-4-m-tolylpiperidin-4-ol (inhibitor); 1-benzhydryl-4-(2-fluorophenyl)piperidin-4-ol (inhibitor); 4-phenyl-1-(1-phenylhexyl)piperidin-4-ol (inhibitor); 4-phenyl-1-(1-phenylpentyl)piperidin-4-ol (inhibitor); 1-benzhydryl-4-methoxy-4-phenylpiperidine (inhibitor); 1-benzhydryl-4-(4-fluorophenyl)piperidin-4-ol (inhibitor); 1-(2-ethoxy-1-phenylethyl)-4-phenylpiperidin-4-ol (inhibitor); 1-benzhydryl-4-(2-methoxyphenyl)piperidin-4-ol (inhibitor); 1-benzhydryl-4-(4-chlorophenyl)piperidin-4-ol (inhibitor); 1-benzhydryl-4-phenyl-4-propoxypiperidine (inhibitor); 4-phenyl-1-(phenyl(p-tolyl)methyl)piperidin-4-ol (inhibitor); 1-benzhydryl-4-(furan-2-yl)piperidin-4-ol (inhibitor); 1-benzhydryl-4-benzylpiperidin-4-ol (inhibitor)

Function: G-protein coupled opioid receptor that functions as receptor for the endogenous neuropeptide nociceptin. Ligand binding causes a conformation change that triggers signaling via guanine nucleotide-binding proteins (G proteins) and modulates the activity of down-stream effectors. Signaling via G proteins mediates inhibition of adenylate cyclase activity and calcium channel activity. Arrestins modulate signaling via G proteins and mediate the activation of alternative signaling pathways that lead to the activation of MAP kinases. Plays a role in modulating nociception and the perception of pain. Plays a role in the regulation of locomotor activity by the neuropeptide nociceptin.
Class: GPCR rhodopsin
Synonyms: Orphanin FQ receptor; Opioid-receptor-like 1; Opioid receptor like-1 receptor; Opioid receptor 4; ORL-1 receptor; ORL-1; OPRL1; OP(4); Kappa-type 3 opioid receptor; KOR-3
Gene: OPRL1
Target: Nociceptin receptor (OPRL1)
